MHC II beta
Homo sapiens, Enrichr library Pfam Domains 2019

Set type: genes whose proteins contain a domain or belong to a family
Resource: https://pfam.xfam.org/

Genes (9):
HLA-DPB1, HLA-DOB, HLA-DRB3, HLA-DRB1, HLA-DRB4, HLA-DRB5, HLA-DQB2, HLA-DQB1, HLA-DMB
